Organism: Mus musculus
Source: Alliance of Genome Resources curated wild-type expression
Aspect: anatomical structure

Genes expressed here (52):
- Acta2 (actin alpha 2, smooth muscle, aorta): (TS15, immunohistochemistry) PMID:12879075
- Actc1 (actin, alpha, cardiac muscle 1): (TS15, RNA in situ) PMID:14516662
- Adm (adrenomedullin): (TS15, immunohistochemistry) PMID:9724050
- Armh4 (armadillo-like helical domain containing 4): (TS12, RNA in situ) PMID:31655130
- Bmp10 (bone morphogenetic protein 10): (TS15, RNA in situ) PMID:17460765
- Bmp2 (bone morphogenetic protein 2): (TS13, RNA in situ) PMID:9056639; (TS15, RNA in situ) PMID:2226202
- Bmp7 (bone morphogenetic protein 7): (TS13, RNA in situ) PMID:9056639
- Cacnb2 (calcium channel, voltage-dependent, beta 2 subunit): (TS17, immunohistochemistry) PMID:15108317
- Cacnb4 (calcium channel, voltage-dependent, beta 4 subunit): (TS17, immunohistochemistry) PMID:15108317
- Chst11 (carbohydrate sulfotransferase 11): (TS16, RNA in situ) PMID:12351172
- Ckb (creatine kinase, brain): (TS17, RNA in situ) PMID:16894625
- Col2a1 (collagen, type II, alpha 1): (TS17, RNA in situ) PMID:1879363
- Dag1 (dystroglycan 1): (TS17, immunohistochemistry) PMID:17676646
- Ednra (endothelin receptor type A): (TS15, RNA in situ) PMID:9449664; (TS13, RNA in situ) PMID:9449664
- Esrra (estrogen related receptor, alpha): (TS17, RNA in situ) PMID:9256346
- Etv1 (ets variant 1): (TS17, RNA in situ) PMID:15541767
- Fgf12 (fibroblast growth factor 12): (TS17, RNA in situ) PMID:9232594
- Gata6 (GATA binding protein 6): (TS15, RNA in situ) PMID:16621466
- Gjc1 (gap junction protein, gamma 1): (TS15, immunohistochemistry) PMID:10381888
- Gsn (gelsolin): (TS17, RNA in situ) PMID:16894625
- Hacd1 (3-hydroxyacyl-CoA dehydratase 1): (TS17, RNA in situ) PMID:10644438
- Hey1 (hairy/enhancer-of-split related with YRPW motif 1): (TS17, RNA in situ) PMID:10415358
- Irx4 (Iroquois homeobox 4): (TS15, RNA in situ) PMID:11245568
- Irx5 (Iroquois homeobox 5): (TS15, RNA in situ) PMID:10882515
- Itga6 (integrin alpha 6): (TS15, immunohistochemistry) PMID:9019241
- Klf13 (Kruppel-like transcription factor 13): (TS17, immunohistochemistry) PMID:17053787
- Lama1 (laminin, alpha 1): (TS17, immunohistochemistry) PMID:17676646
- Lmo7 (LIM domain only 7): (TS17, RNA in situ) PMID:19035355
- Mest (mesoderm specific transcript): (TS17, RNA in situ) PMID:12242721
- Mov10l1 (Mov10 like RISC complex RNA helicase 1): (TS17, RNA in situ) PMID:11397016
- Mtus1 (mitochondrial tumor suppressor 1): (TS15, RNA in situ) PMID:24288149; (TS13, RNA in situ) PMID:24288149
- Mylpf (myosin light chain, phosphorylatable, fast skeletal muscle): (TS15, RNA in situ) PMID:8076526
- Nkx2-5 (NK2 homeobox 5): (TS13, RNA in situ) PMID:27026076
- Nppa (natriuretic peptide type A): (TS15, RNA in situ) PMID:17460765; (TS15, RNA in situ) PMID:10882515
- Nr2f2 (nuclear receptor subfamily 2, group F, member 2): (TS17, RNA in situ) PMID:15541767
- Osr1 (odd-skipped related transcription factor 1): (TS17, RNA in situ) PMID:16223478; (TS15, knock-in reporter) PMID:16223478; 1 more
- Popdc2 (popeye domain containing 2): (TS13, RNA in situ) PMID:10882522
- Rbp7 (retinol binding protein 7, cellular): (TS16, RNA in situ) PMID:11022035
- Rock2 (Rho-associated coiled-coil containing protein kinase 2): (TS17, RNA in situ) PMID:12508221
- Scn1b (sodium channel, voltage-gated, type I, beta): (TS15, immunohistochemistry) PMID:15721864
- Slit3 (slit guidance ligand 3): (TS17, immunohistochemistry) PMID:20941780
- Smpx (small muscle protein, X-linked): (TS15, RNA in situ) PMID:10882515; (TS17, RNA in situ) PMID:15042700
- Spred2 (sprouty-related EVH1 domain containing 2): (TS15, knock-in reporter) PMID:20882678; (TS17, knock-in reporter) PMID:20882678
- Tbx2 (T-box 2): (TS14, RNA in situ) PMID:15042700; (TS15, RNA in situ) PMID:15042700
- Tbx20 (T-box 20): (TS17, RNA in situ) PMID:10940636
- Tbx5 (T-box 5): (TS17, RNA in situ) PMID:16894625
- Tgfb1 (transforming growth factor, beta 1): (TS17, immunohistochemistry) PMID:15305298; (TS15, immunohistochemistry) PMID:9724050
- Tgfb2 (transforming growth factor, beta 2): (TS13, RNA in situ) PMID:7687212; (TS15, RNA in situ) PMID:12815630
- Tgfbr1 (transforming growth factor, beta receptor I): (TS15, immunohistochemistry) PMID:9879710; (TS17, immunohistochemistry) PMID:9879710
- Tgfbr2 (transforming growth factor, beta receptor II): (TS17, immunohistochemistry) PMID:9879710; (TS15, immunohistochemistry) PMID:9879710
- Vegfb (vascular endothelial growth factor B): (TS13, RNA in situ) PMID:10340753
- Wnt2 (WNT family member 2): (TS15, RNA in situ) PMID:16621466

Further genes annotated to more specific terms (1):
Cybb

Structure: common atrial chamber cardiac muscle
Identifier: EMAPA:16345
Parent terms: part of common atrial chamber; part of cardiac muscle tissue; part of atrium cardiac muscle
Child terms with annotated genes: common atrial chamber left part cardiac muscle (2); common atrial chamber right part cardiac muscle (4)
